Mammuthus primigenius: curated Gene Ontology annotations
Source: UniProt-GOA
Evidence codes: ISS sequence or structural similarity

mitochondrial electron transport, NADH to ubiquinone (biological process, GO:0006120)
- MT-ND3 (NADH-ubiquinone oxidoreductase chain 3): involved in, ISS
- MT-ND2 (NADH-ubiquinone oxidoreductase chain 2): involved in, ISS
- MT-ND6 (NADH-ubiquinone oxidoreductase chain 6): involved in, ISS
- MT-ND5 (NADH-ubiquinone oxidoreductase chain 5): involved in, ISS
- MT-ND4 (NADH-ubiquinone oxidoreductase chain 4): involved in, ISS

mitochondrial respiratory chain complex I assembly (biological process, GO:0032981)
- MT-ND2: involved in, ISS
- MT-ND6: involved in, ISS
- MT-ND5: involved in, ISS
- MT-ND4: involved in, ISS

proton motive force-driven ATP synthesis (biological process, GO:0015986)
- MT-ATP6 (ATP synthase F(0) complex subunit a): involved in, ISS

proton transmembrane transport (biological process, GO:1902600)
- MT-ATP6: involved in, ISS

respiratory chain complex IV assembly (biological process, GO:0008535)
- MT-CO3 (Cytochrome c oxidase subunit 3): involved in, ISS

mitochondrial inner membrane (cellular component, GO:0005743)
- MT-ND4L (NADH-ubiquinone oxidoreductase chain 4L): located in, ISS
- MT-CO3: located in, ISS
- MT-CO1 (Cytochrome c oxidase subunit 1): located in, ISS
- MT-CYB (Cytochrome b): located in, ISS
- MT-ND3: located in, ISS
- MT-ND2: located in, ISS
- MT-ND6: located in, ISS
- MT-ND5: located in, ISS
- MT-ND4: located in, ISS
- MT-CO2 (Cytochrome c oxidase subunit 2): located in, ISS

plasma membrane (cellular component, GO:0005886)
- MC1R (Melanocyte-stimulating hormone receptor): located in, ISS

proton-transporting ATP synthase complex (cellular component, GO:0045259)
- MT-ATP6: part of, ISS
- MT-ATP8 (ATP synthase F(0) complex subunit 8): part of, ISS

respiratory chain complex I (cellular component, GO:0045271)
- MT-ND4L: part of, ISS

respiratory chain complex IV (cellular component, GO:0045277)
- MT-CO3: part of, ISS
- MT-CO1: part of, ISS
- MT-CO2: part of, ISS

NADH dehydrogenase (ubiquinone) activity (molecular function, GO:0008137)
- MT-ND4L: enables, ISS
- MT-ND3: enables, ISS
- MT-ND2: enables, ISS
- MT-ND6: enables, ISS
- MT-ND5: enables, ISS
- MT-ND4: enables, ISS

cytochrome-c oxidase activity (molecular function, GO:0004129)
- MT-CO3: enables, ISS
- MT-CO1: enables, ISS; contributes to, ISS
- MT-CO2: enables, ISS; contributes to, ISS

proton channel activity (molecular function, GO:0015252)
- MT-ATP6: enables, ISS
